Gene list: positive regulation of T cell differentiation
Species: Homo sapiens
Database: Harmonizome dataset GO Biological Process Annotations 2025
Description: Any process that activates or increases the frequency, rate or extent of T cell differentiation. (Gene Ontology, GO_0045582)
Link: http://amigo.geneontology.org/amigo/term/GO:0045582
Set type: biological process
Association: gene-biological process associations from curated gene annotations
Measurement: association by literature curation

Genes (65):
ACTL6A, ACTL6B, ADAM8, AMBRA1, ARID1A, ARID1B, ARID2, BCL6, BRD7, CD46, CR1, DUSP10, FOXO3, FOXP3, GATA3, GLI2, GLI3, HLA-DRA, HLA-DRB1, HLA-G, IHH, IL12B, IL12RB1, IL23A, IL23R,
IL36B, IL4, IL4I1, IL7, KAT5, LEF1, LILRB2, LILRB4, MDK, NCKAP1L, NKAP, PBRM1, PCK1, PHF10, POTEF, PPY, RHOH, SART1, SHH, SMARCA2, SMARCA4, SMARCB1, SMARCC1, SMARCC2, SMARCD1,
SMARCD2, SMARCD3, SMARCE1, SOCS1, SOX12, SOX4, TESPA1, TNFSF4, TNFSF9, VNN1, VSIR, XBP1, ZAP70, ZBTB1, ZMIZ1
